Organism: Homo sapiens
Source: miEAA, HMDD precursor

microRNAs (5):
hsa-mir-502, hsa-mir-34b, hsa-mir-183, hsa-mir-203a, hsa-mir-155

microRNA set: Leukemia, Myeloid, Acute, Pediatric
